NR2E1 (nuclear receptor subfamily 2 group E member 1)
Homo sapiens, ChEA3 tissue library, heart

Content: genes co-expressed with the factor in samples of this tissue

Co-expressed genes (300):
OTP RP11-552O4.2 RARRES2P11 ARPC3P5 RP11-432M8.13 RP11-15H20.2 IGKV1D-42 MOCS1P1 ICE2P2 IGHV3-41 KB-1410C5.1 CT45A1 TRIML1 DNM1P32 SPATA31D5P IGLV3-12 HMGB1P38 RP11-87O11.1 MTATP6P18 RP11-745I13.1 PPIAL4F RP11-547L9.1 AC006026.9 MTND5P17 RP1-305B16.3
ACTR3P2 RP11-1149M3.2 KRT126P RPSAP32 OR51G1 FDPSP6 CTD-2345M20.2 RP11-361M4.1 AC004941.5 RP1-263J7.2 ATP5MFP3 RP1-181J22.1 RP11-356O24.1 RPS5P7 MTND5P35 ARF4P3 CYB5AP4 RP11-160C18.5 VPS26AP1 MCCD1P1 RPL35AP RAD1P1 LOC401913 RP11-795H16.2 TRBV6-2
UBA52P3 SPATS1 AC018865.5 NIFKP8 RP11-574M7.2 RP11-6B19.3 PPP1R2C PTGES3P3 RP11-12D5.5 CIR1P2 OR6C2 NPM1P10 EI24P4 NMD3P2 IGKV1OR10-1 SNRPGP9 RP11-614F17.1 RP11-498M14.2 MRPL42P6 HINT1P1 HMGB1P48 RPL7P45 AC115115.4 CYCSP51 RP11-331F4.1
ARIH2P1 LILRP1 RPS12P18 RP11-445N18.3 RPL36P19 TRAV10 YWHABP1 RPL36AP51 ELOCP2 MAGEA9B MTND5P31 AC009237.10 AC009286.1 PRELID1P2 LSM3P5 CTD-2299I21.1 NANOGP9 RPL23AP33 RP11-560G2.2 RP1-313L4.4 SELENOWP1 RPL31P3 PSMD7P1 LACRT MTND2P15
GAPDHP36 TRPC6P1 RP11-140C18.2 RP11-498M14.1 CYP4A44P RP11-434C1.5 CCNT2P1 LL0XNC01-220B11.1 TRAV8-5 RP11-548K12.6 RPS3AP2 TRBV2 RP11-347H15.2 OR2M2 OR5F2P RP11-191A15.4 RP11-160C18.4 AC079448.1 RPL7P39 ZBED1P1 RP11-67H24.1 RP11-434C1.6 GAPDHP34 OR10G8 RP11-471N19.1
RP11-571I18.2 RP11-63A23.2 HSPD1P14 RP11-745H7.1 UNC93B7 OR2X1P RP11-583F24.5 RP1-59B16.1 MTCO1P6 RP11-47G4.1 SAPCD2P2 USP17L8 ATP5PBP4 RARRES2P6 AKR1B1P4 CYLC1 RP11-220H4.6 AC007312.3 TAS2R38 TBC1D3P4 RP11-1H8.1 RP11-686D22.2 TRAJ45 RP11-144A16.3 RP11-94P11.3
VCY VCY1B FNDC3CP OR7E31P MTND6P9 RP11-702M1.2 OR5AU1 RP11-312P21.2 TRBV25-1 RP11-790J24.2 RP5-967N21.2 SUMO2P18 TRAJ6 LUZP4 AC006499.6 RP11-368J21.4 GEMIN8P2 CYCSP1 CTD-2343P13.1 RP11-1180F24.3 DDX39BP1 RP5-1050K3.3 REG1B MTCO2P30 TUBB8P3
OR11H3P VN1R6P AC005019.2 CHCHD3P2 MTND5P23 RP11-147B8.1 RPL36P18 RP5-1158E12.2 RP11-96F8.1 MRPL49P2 COX6CP18 OR10G6 PLA2G2E RP11-205M3.1 ISCUP1 TRIM42 RP11-646J21.7 CTB-49A3.1 TRAV2 HLA-Z RP11-402G3.4 CEACAMP8 MRPS35P3 GS1-111G14.1 DUX4L35
OR52B1P RP11-108K3.5 RP11-745A24.3 TRBV7-8 RP5-1170D6.1 RPL31P60 GPRASP3P1 POU4F2 AC009963.5 RP11-554D14.1 OR2AT4 RP11-713C19.1 RP4-654H19.2 FABP5P10 KIR2DL5A DUX4L31 CYP4A43P TRAV1-1 RP11-367H5.8 RAD23BP3 MRPL3P1 SETP7 SDR42E1P5 RP11-397D21.1 ELOCP29
TMEM183AP1 CYCSP32 SIGLEC30P RNF10P1 CENPIP1 RP11-589B3.7 SLC6A6P1 MTND4P22 AC093166.2 RP11-524L6.3 PRPF38AP1 RPA2P2 IGHV1OR15-2 MTND5P4 RP11-346C16.6 SDR42E1P3 DEFT1P2 AC011998.2 RP11-554D15.2 RP5-930J4.5 RP1-125I3.4 RP11-515C16.1 AL133247.3 RP5-849L7.1 RHOXF1P2
CTC-431G16.3 MTCO2P5 LL22NC03-24A12.9 RP11-548K12.5 AC006499.4 IFNNP ATP5MC1P1 AC068042.1 RP11-136I13.2 RP11-164O23.5 MTCO2P23 MTND4LP12 AC005033.6 RPS27P5 RP1-203C2.4 RP11-467J12.3 CYP2A7P1 TRAJ22 RP11-51L5.1 TEX28 RP11-98F19.1 OR1L3 RP11-129H15.4 RP11-25D10.2 ZNF705CP
TRBJ2-6 OSTCP4 GTF3AP5 MPTX1 RP11-816B4.1 AC108938.3 PDCD5P2 CTD-2275D10.2 OR4A2P RP11-393B14.2 PTGES3P5 RP11-1037D22.1 ROBO2P1 HMGN1P4 ANP32BP2 ZNF725P RP11-420H19.1 RP11-449D8.3 AC100821.1 AC073072.6 TRIM77 AC007562.1 RP11-56L13.4 MTCO3P23 CYCSP41
